Organism: Mus musculus
Source: Gene Ontology annotations
Aspect: biological process
Evidence codes: IEA electronic annotation; IMP mutant phenotype; ISO sequence orthology; ISS sequence or structural similarity

Genes annotated directly (7):
- Tnc (tenascin C): acts upstream of or within, IMP (occurs in neuron; occurs in facial nerve) PMID:16262655 | involved in, IMP PMID:16262655
- Tspo (translocator protein): involved in, IEA
- Nefl (neurofilament, light polypeptide): acts upstream of or within, IMP (occurs in peripheral nervous system neuron; occurs in sciatic nerve) PMID:9398473
- Apoa4 (apolipoprotein A-IV): involved in, IEA
- Mmp2 (matrix metallopeptidase 2): involved in, ISO; IEA
- Apod (apolipoprotein D): involved in, ISS
- Map1b (microtubule-associated protein 1B): involved in, IEA

Complexes and other annotated entities (1):
- Tenascin-C complex: involved in, IMP PMID:16262655

GO term: peripheral nervous system axon regeneration
The regrowth of axons outside the central nervous system (outside the brain and spinal cord) following an axonal injury.
Identifier: GO:0014012
Synonyms: axon regeneration in peripheral nervous system
Parent terms: is a axon regeneration
